# Walker-Warburg syndrome

Organism: Homo sapiens
Source: Orphanet rare diseases and associated genes

A rare form of congenital muscular dystrophy (CMD) associated with severe brain and eye abnormalities. It is the most severe form of CMD.

Associated genes (14):
- B3GALNT2 (beta-1,3-N-acetylgalactosaminyltransferase 2): disease-causing germline mutation(s) (loss of function), PMID:23453667
- B4GAT1 (beta-1,4-glucuronyltransferase 1): disease-causing germline mutation(s) (loss of function), PMID:23359570
- COL4A1 (collagen type IV alpha 1 chain): candidate gene tested, (not yet assessed) PMID:21625620
- CRPPA (CDP-L-ribitol pyrophosphorylase A): disease-causing germline mutation(s) (loss of function), PMID:22522420
- DAG1 (dystroglycan 1): disease-causing germline mutation(s) (loss of function), PMID:25934851
- FKRP (fukutin related protein): disease-causing germline mutation(s) (loss of function), PMID:20236121
- FKTN (fukutin): disease-causing germline mutation(s) (loss of function), PMID:18177472 PMID:17878207
- LARGE1 (LARGE xylosyl- and glucuronyltransferase 1): disease-causing germline mutation(s), PMID:21727005 PMID:19299310
- POMGNT1 (protein O-linked mannose N-acetylglucosaminyltransferase 1 (beta 1,2-)): disease-causing germline mutation(s), PMID:19299310
- POMGNT2 (protein O-linked mannose N-acetylglucosaminyltransferase 2 (beta 1,4-)): disease-causing germline mutation(s) (loss of function), PMID:22958903
- POMK (protein O-mannose kinase): disease-causing germline mutation(s) (loss of function), PMID:23519211
- POMT1 (protein O-mannosyltransferase 1): disease-causing germline mutation(s) (loss of function), PMID:19880378
- POMT2 (protein O-mannosyltransferase 2): disease-causing germline mutation(s) (loss of function), PMID:19880378
- RXYLT1 (ribitol xylosyltransferase 1): disease-causing germline mutation(s) (loss of function), PMID:23217329 PMID:23519211

Identifier: ORPHA:899
Parent terms: is a Congenital muscular alpha-dystroglycanopathy with brain and eye anomalies; is a Congenital disorder of glycosylation with developmental anomaly; is a Disorder of O-mannosylglycan synthesis; is a Congenital disorder of glycosylation with epilepsy as a major feature; is a Qualitative or quantitative defects of FKRP; is a Qualitative or quantitative defects of fukutin; is a Qualitative or quantitative defects of protein O-mannose beta1,2N-acetylglucosaminyltransferase; is a Qualitative or quantitative defects of protein O-mannosyltransferase 1; is a Qualitative or quantitative defects of protein O-mannosyltransferase 2; is a Rare disorder with progressive vitreoretinopathy disorder as a major feature
